Organism: Homo sapiens
Source: Rat Genome Database disease ontology annotations
Evidence codes: IAGP association of genotype and phenotype

Genes annotated directly (1):
- TJP2 (tight junction protein 2): IAGP from ClinVar PMID:25741868

Disease: autosomal dominant nonsyndromic deafness 51
An autosomal dominant nonsyndromic deafness that is characterized by postlingual onset in the fourth decade of life with high frequency progressive hearing loss and has material basis in a 269-kb duplication of chromosome 9q21.11 involving the TJP2 and FAM189A2 genes.
Identifier: DOID:0110577
Synonyms: autosomal dominant deafness 51; AUTOSOMAL DOMINANT NONSYNDROMIC HEARING LOSS 51; chromosome 9q21.11 duplication syndrome; DFNA51
Parent terms: is a autosomal dominant nonsyndromic deafness; is a chromosomal duplication syndrome
